# Neurensin family (NRSN)

Organism: Homo sapiens
Source: HGNC gene groups

The paralogous genes of the Neurensin family, NRSN1 and NRSN2, encode small transmembrane proteins that share around 30% protein identity. Expression of NRSN1 is restricted to brain whereas NRSN2, while enriched in brain, has a much wider expression pattern. Mouse neurensin 1 has been shown to play roles in the transport of small vesicles to the growing distal end of neurites in association with microtubules, thereby contributing to neurite extension. References: PMID:12463420, PMID:16527258.

Members (2):
- NRSN1 (neurensin 1)
- NRSN2 (neurensin 2)

Identifier: HGNC group 3783
